ribonucleoside biosynthetic process
Homo sapiens, Harmonizome dataset GO Biological Process Annotations 2015

The chemical reactions and pathways resulting in the formation of any ribonucleoside, a nucleoside in which purine or pyrimidine base is linked to a ribose (beta-D-ribofuranose) molecule. (Gene Ontology, GO_0042455)

Link: http://amigo.geneontology.org/amigo/term/GO:0042455
Set type: biological process

Genes (101):
- ACACA (acetyl-CoA carboxylase alpha)
- ACACB (acetyl-CoA carboxylase beta)
- ACOT7 (acyl-CoA thioesterase 7)
- ADA (adenosine deaminase)
- ADA2 (adenosine deaminase 2)
- ADK (adenosine kinase)
- ADSL (adenylosuccinate lyase)
- ADSS1 (adenylosuccinate synthase 1)
- ADSS2 (adenylosuccinate synthase 2)
- AK1 (adenylate kinase 1)
- AK2 (adenylate kinase 2)
- AK3 (adenylate kinase 3)
- AK5 (adenylate kinase 5)
- AK9 (adenylate kinase 9)
- ALDOA (aldolase, fructose-bisphosphate A)
- AMD1 (adenosylmethionine decarboxylase 1)
- APRT (adenine phosphoribosyltransferase)
- ATP5F1A (ATP synthase F1 subunit alpha)
- ATP5F1B (ATP synthase F1 subunit beta)
- ATP5F1C (ATP synthase F1 subunit gamma)
- ATP5F1D (ATP synthase F1 subunit delta)
- ATP5F1E (ATP synthase F1 subunit epsilon)
- ATP5MC1 (ATP synthase membrane subunit c locus 1)
- ATP5MC2 (ATP synthase membrane subunit c locus 2)
- ATP5MC3 (ATP synthase membrane subunit c locus 3)
- ATP5ME (ATP synthase membrane subunit e)
- ATP5MF (ATP synthase membrane subunit f)
- ATP5MG (ATP synthase membrane subunit g)
- ATP5MGL (ATP synthase membrane subunit g like)
- ATP5PB (ATP synthase peripheral stalk-membrane subunit b)
- ATP5PD (ATP synthase peripheral stalk subunit d)
- ATP5PF (ATP synthase peripheral stalk subunit F6)
- ATP5PO (ATP synthase peripheral stalk subunit OSCP)
- ATP6V0A1 (ATPase H+ transporting V0 subunit a1)
- ATP6V0A2 (ATPase H+ transporting V0 subunit a2)
- ATP6V0A4 (ATPase H+ transporting V0 subunit a4)
- CAD (carbamoyl-phosphate synthetase 2, aspartate transcarbamylase, and dihydroorotase)
- CHCHD10 (coiled-coil-helix-coiled-coil-helix domain containing 10)
- CMPK1 (cytidine/uridine monophosphate kinase 1)
- COASY (Coenzyme A synthase)
- CTPS1 (CTP synthase 1)
- CTPS2 (CTP synthase 2)
- DCAKD (dephospho-CoA kinase domain containing)
- DHODH (dihydroorotate dehydrogenase (quinone))
- DMAC2L (distal membrane arm assembly component 2 like)
- DPYD (dihydropyrimidine dehydrogenase)
- GMPS (guanosine monophosphate synthase)
- GUK1 (guanylate kinase 1)
- HPRT1 (hypoxanthine phosphoribosyltransferase 1)
- IMPDH1 (inosine monophosphate dehydrogenase 1)
- IMPDH2 (inosine monophosphate dehydrogenase 2)
- LDHC (lactate dehydrogenase C)
- MAPDA (N6-Methyl-AMP deaminase)
- MAT1A (methionine adenosyltransferase 1A)
- MAT2A (methionine adenosyltransferase 2A)
- MAT2B (methionine adenosyltransferase 2 non-catalytic beta subunit)
- MT-ATP6 (mitochondrially encoded ATP synthase 6)
- MT-ATP8 (mitochondrially encoded ATP synthase 8)
- MTAP (methylthioadenosine phosphorylase)
- NIPSNAP2 (nipsnap homolog 2)
- NME1 (NME/NM23 nucleoside diphosphate kinase 1)
- NME3 (NME/NM23 nucleoside diphosphate kinase 3)
- NME4 (NME/NM23 nucleoside diphosphate kinase 4)
- NME5 (NME/NM23 family member 5)
- NME6 (NME/NM23 nucleoside diphosphate kinase 6)
- NME7 (NME/NM23 family member 7)
- NME8 (NME/NM23 family member 8)
- NME9 (NME/NM23 family member 9)
- NT5E (5'-nucleotidase ecto)
- PANK1 (pantothenate kinase 1)
- PANK2 (pantothenate kinase 2)
- PANK3 (pantothenate kinase 3)
- PANK4 (pantothenate kinase 4 (inactive))
- PAPSS1 (3'-phosphoadenosine 5'-phosphosulfate synthase 1)
- PAPSS2 (3'-phosphoadenosine 5'-phosphosulfate synthase 2)
- PKLR (pyruvate kinase L/R)
- PPCDC (phosphopantothenoylcysteine decarboxylase)
- PPCS (phosphopantothenoylcysteine synthetase)
- PRKAG2 (protein kinase AMP-activated non-catalytic subunit gamma 2)
- PRPS2 (phosphoribosyl pyrophosphate synthetase 2)
- PRTFDC1 (phosphoribosyl transferase domain containing 1)
- QTRT1 (queuine tRNA-ribosyltransferase catalytic subunit 1)
- QTRT2 (queuine tRNA-ribosyltransferase accessory subunit 2)
- RP2 (RP2 activator of ARL3 GTPase)
- SLC25A13 (solute carrier family 25 member 13)
- SLC26A1 (solute carrier family 26 member 1)
- SLC26A2 (solute carrier family 26 member 2)
- SLC35B2 (solute carrier family 35 member B2)
- SLC35B3 (solute carrier family 35 member B3)
- STOML2 (stomatin like 2)
- SURF1 (SURF1 cytochrome c oxidase assembly factor)
- TCIRG1 (T cell immune regulator 1, ATPase H+ transporting V0 subunit a3)
- TGFB1 (transforming growth factor beta 1)
- UCK1 (uridine-cytidine kinase 1)
- UCK2 (uridine-cytidine kinase 2)
- UCKL1 (uridine-cytidine kinase 1 like 1)
- UMPS (uridine monophosphate synthetase)
- UPP1 (uridine phosphorylase 1)
- UPP2 (uridine phosphorylase 2)
- UPRT (uracil phosphoribosyltransferase homolog)
- VPS9D1 (VPS9 domain containing 1)
